Organism: Homo sapiens
Source: miEAA, GO Annotations indirect mature

microRNAs (1):
hsa-miR-34a-5p

microRNA set: regulation of oxidative stress-induced neuron intrinsic apoptotic signaling pathway (GO:1903376)
